Organism: Homo sapiens
Source: miEAA, miRWalk GO mature

microRNAs (4):
hsa-miR-335-5p, hsa-miR-218-5p, hsa-miR-21-5p, hsa-miR-148b-3p

microRNA set: GO0035845 photoreceptor cell outer segment organization
